Organism: Mus musculus
Source: Enrichr library Allen Brain Atlas
Set type: genes expressed above or below the brain average in a brain structure
Resource: http://www.brain-map.org/

Up-regulated or higher (301):
A2m, A4gnt, Ablim1, Acot2, Acsbg1, Adgrf2, Aff1, Ahr, Als2, AMELY, Ankrd53, Dao, Apex2, Appl2, Arap1, Arhgap31, Arhgap33, Arhgap5, Arl11, Asb2, Asph, Astn2, Atn1, Atp2a3, Atxn7l1,
B3galnt2, B3gnt5, Bdkrb1, Bhlha9, Boc, Btg1, C15ORF27, C1ORF21, C1ORF233, C3ORF58, C9ORF131, Ca4, Cadm3, Card6, Casq2, Catsper1, Cbln1, Cbln3, CCL3L3, Cd300a, Cd37, Cdc42bpa, Cdc42ep4, Cdh15, Celsr1,
Cep295nl, Cep72, Cep76, Cercam, Chd7, Cherp, Chn2, Clec16a, Cnksr3, Col18a1, Coro2b, Creg1, Cxcr1, Cyth3, Dgkd, Dgkk, Dnajc3, Dnm3, Dpf3, Dusp10, Dusp5, Ebf1, En2, Erc1, Etv4,
Exph5, Fabp2, Fam107a, Fam107b, Fam117a, Fem1c, Fgf7, Foxa2, Foxh1, Foxp3, Foxp4, Frs2, Fshr, Gabra6, Galnt13, Gdf10, Gfm2, Gipc2, Git2, Gja5, Gng13, Gpr142, Gpr33, Gpr63, Gprc5c,
Grid2, Grin2c, Grm4, H4c16, Hbegf, Hepacam, Hey2, Hif3a, Hipk2, Hk2, Hopx, Hsd11b1, Htr1b, Dap, Icmt, Iglon5, Il16, Il2rb, Impdh1, Inpp5b, Isx, Itpripl2, Kank2, Kcnc1, Kcnk1,
Kcnk10, Kcnt1, KIAA0247, KIAA2026, Kitl, Klk4, Lfng, Lgi4, Lgr4, Lgr6, Lhpp, Lhx1, Lin7a, Lnx2, LOC100507656, Lrrc18, Lrrc32, Lta, Ltbp2, Man2a2, Marchf4, Max, Mesp2, Metrn, Mmp24,
Mmp25, Mnat1, MORC2, Mpeg1, Mpp7, Mpzl1, Ms4a13, Mtus1, Mybpc3, Myod1, Naa30, Nat8b-ps, Nbr1, Neurod1, Nfatc4, Nfe2, Nfia, Nherf1, Nobox, Ntn1, Odf2, Opn3, Or51b6, Otog, P2ry6,
Paqr6, Patl1, Pax3, Pax6, Pcdhga8, Pcdhgc3, Pcgf2, Pcp2, Pcsk6, Pde5a, Pelp1, Pepd, Pex10, Phc2, Pim1, Pitpnm1, Piwil4, Pkp3, Pla2g2e, Pla2g2f, Plag1, Plxdc1, Pomc, Pon3, Pou5f1,
Ppp6r2, Prag1, Prdm16, Prex2, Prpf38b, Psd2, Pspc1, Ptch1, Ptpn22, Ptprb, Ptprm, Ptprr, Ptprz1, Pxk, Pycr1, Rab43, Rasal3, Rbm20, Rdh11, Reln, Rgl3, Rhod, Rnf19b, Rnf43, Rps6ka1,
Rtel1, Rundc3b, Selenom, Serpinb9, Ski, Slc16a11, Slc1a6, Slc20a2, Slc22a4, Slc35c1, Slc4a4, Slc9a3, Slc9a5, Smarcd2, Smc1b, Snai1, Snai2, Sned1, Snrk, Sox14, Sox6, Sp7, Spatc1, Specc1, Sphk2,
Srgap2, St3gal2, St8sia2, Stap2, Stk17b, Stk36, Strc, Strn3, Syne1, Syvn1, Tbx10, Tcof1, Tex13a, Tex261, Them4, Timp4, Tjp2, Tmem109, Tmem145, Tmem154, Tmem174, Tmem177, Tmem234, Tmem91, Tnc,
Tor3a, Trim3, Triobp, Trpc3, Ttll5, Ubn2, Ubox5, Unc13d, Unk, Vim, Vwa5b1, Wiz, Wnt3, Wscd2, Zbtb44, Zbtb46, Zfp219, Zfp36l1, Zfp488, Zfp687, Zfp82, Zfp846, Zhx3, Zic1, Zic2,
ZNF717

Down-regulated or lower (300):
Abcd1, Actr10, Agpat4, Akap11, Akt1, Alg5, Amotl1, Anapc2, Anapc5, Ankrd10, Ankrd11, Ap2m1, Apc, Hap1, Arf5, Atp13a2, Atp6ap1, Atp6v1a, Atp6v1h, Atp8b2, Atxn10, Atxn7l3, Begain, Bex3, Bhlhb9,
Bin1, Blvra, Bmpr2, Btrc, Cab39, Cacna1b, Cacna1h, Cacna2d1, Cacnb3, Capn7, Carmil3, Ccdc124, Cct5, Cd200, Cdh13, Cdk9, Cdkn2c, Cer1, Chd5, Chrm3, Chrna2, Chrna7, Chst1, Cmas, Col16a1,
Col6a2, Copg2, Cops6, Cox19, Cox4i1, Cox7a2l, Cpne6, Cpsf2, Creg2, Crtac1, Csmd3, Csnk1e, Cspg5, Cstf2, Dbnl, Ddhd1, Ddx39a, Dhx9, Dnajc13, Dpysl2, Dpysl5, Drc3, Dynll1, Eif3d, Elavl2,
Elp3, Eml2, Enah, Enpp5, Erh, Erlin1, Etnk1, Evl, Exosc5, FAM127C, Fam171b, Fam50a, Fbxo25, Fbxo3, Fcho1, Fdps, Flot2, Fscn1, Fsd1, Fstl5, Fto, Gabra3, Gabrg3, Galntl6, Gan,
Gpc1, Grin3a, Gtpbp4, H2az1, Hdac11, Hdac3, Hectd2, Hirip3, Hk1, HMP19, Hsd17b11, Hsf4, Hsph1, Htt, Ica1l, Ids, Ipo4, Irx3, Jam3, Jpt1, Keap1, Kidins220, Kif1a, Klhdc8a, L1cam,
Lmna, Lmod3, Lrp3, Lrrc7, Lta4h, Ly6h, Map6d1, Mapk11, Mapk8ip3, Marcksl1, Matk, Mest, Mmachc, Mospd3, Pfn2, Mtch1, Mycbp2, Nap1l2, Necab2, Nfrkb, Nicn1, Nipal3, Nme5, Nol6, Nop56,
Nrsn1, Nsfl1c, Nsun2, Ntpcr, Nxf1, Nxph1, Oaz1, Olfm2, Oprl1, Oscp1, Pafah1b2, Paip2, Pak3, Pam, Pcdh11x, Pcdh19, Pcsk1n, Pcyox1, Pdlim7, Pfdn5, Pgrmc1, Phf12, Pink1, Pip4p1, Pja1,
Pld3, Plekhb2, Ppia, Prkacb, Prkar1b, Prmt1, Psma6, Psma7, Psmd1, Ptprn, Rab27b, Rab2a, Rab3c, Ralyl, Ran, Rars1, Rasa1, Rasgrf2, Rcan2, Rcn2, Rdx, Reep5, Resp18, Rgs17, Rgs4,
Rhob, Snurf, Rnpep, Robo1, Rpl10, Rpl15, Rpl23, Rpl27a, Rpl35a, Rpl37a, Rpl5, Rpl6, Rpl7a, Rpl8, Rps11, Rps16, Rps23, Rps28, Rps6, Rps8, Rtn3, Rufy2, S100pbp, Sart3, Scarb2,
Scoc, Sec61a2, Sez6l2, Sgsm1, Sh3glb2, Shoc2, Slc22a17, Slc25a11, Slc25a12, Slc30a9, Slc6a7, Smurf1, Snapc1, Snca, Sntg1, Sod1, Spin1, Srp72, St8sia3, Stard3nl, Stard4, Stau2, Stip1, Stmn1, Stx16,
Stx7, Stxbp6, Sumo1, Swi5, Syngr3, Tbc1d14, Tcea2, Tceal6, Tceal9, Tctn3, Tdrd7, Tfcp2, Thap4, Tmem179, Tmx4, Tpd52l2, Tppp, Trerf1, Trex1, Trim63, Tro, Trp53bp1, Tsc22d1, Tsen34, Tsn,
Ttc3, Ttll1, Tubb2a, Txndc5, Ube2n, Ube2o, Ube3a, Uchl1, Ugdh, Uqcrc1, Usp11, Usp14, Vcp, Vgf, Vps35, Vstm2b, Wdr35, Wdr47, Wdr6, Ylpm1, Zbtb1, Zcchc12, Zdbf2, Zfyve16, ZNF483

Gene list: mantle zone of CbH
